Gene set: TG(18:3(6Z,9Z,12Z)/20:3(5Z,8Z,11Z)/18:3(9Z,12Z,15Z))
Species: Homo sapiens
Database: Harmonizome dataset HMDB Metabolites of Enzymes
Link: http://www.hmdb.ca/metabolites/HMDB53020
Set type: metabolite
Association: protein-metabolite associations by manual literature curation
Measurement: association by literature curation

Genes (34):
APOA1 APOA4 APOA5 APOB APOC3 APOE CD36 CEL CES1 CETP CPT1A CPT1B CPT2 DGAT1 DGAT2 LIPA LIPC LIPE LIPF LIPG LPL MGLL MOGAT1 MOGAT2 MOGAT3
MTTP P4HB PLB1 PNLIP PNLIPRP1 PNLIPRP2 PNPLA3 PNPLA4 SLC27A1
